Organism: Homo sapiens
Source: DISEASES (Jensen lab), experiments channel; confidence from 1 to 5

Genes annotated directly (5):
- ABHD6 (abhydrolase domain containing 6, acylglycerol lipase): confidence 2, TIGA
- DNASE1L3 (deoxyribonuclease 1L3): confidence 2, TIGA
- FLNB (filamin B): confidence 2, TIGA
- IL12A (interleukin 12A): confidence 1, TIGA
- SCHIP1 (schwannomin interacting protein 1): confidence 1, TIGA

Term: limited scleroderma
The least progressive form of SYSTEMIC SCLERODERMA with skin thickening restricted to the face, neck and areas distal to the elbows and/or knees, sparing the trunk. The CREST SYNDROME is a form of limited scleroderma.
Identifier: DOID:1577
Synonyms: limited cutaneous systemic sclerosis; limited systemic scleroderma; limited systemic sclerodermas; limited systemic sclerosis
Parent terms: is a systemic scleroderma
